# NONMMUG033686

Organism: Mus musculus
Source: miEAA, NPInter mature

microRNAs (2):
mmu-miR-193a-3p, mmu-miR-193b-3p
